FENAMIPHOS
Homo sapiens, DSigDB

Evidence: ChEMBL activity

Targets (1):
- HPGD (15-hydroxyprostaglandin dehydrogenase): Potency 5623.4 nM
